17202451-Table1
Homo sapiens, Harmonizome dataset GeneSigDB Published Gene Signatures

Study: PMID:17202451
Link: http://genesigdb.org/genesigdb/signaturedetail.jsp?signatureId=17202451-Table1
Set type: PubMedID
Association: gene-PubMedID associations by PubMedID of publication reporting gene signature
Measurement: association by data aggregation

Genes (16):
ANXA5, CPEB4, RNF4, MMD, HGF, LCK, STAT2, DUSP6, STAT1, MTOR, ZNF264, NF1, DLG2, ERBB3, HMMR, IRF4
